Organism: Homo sapiens
Source: Enrichr library Enrichr Users Contributed Lists 2020
Set type: gene lists contributed by users
Resource: https://maayanlab.cloud/Enrichr

Genes (87):
- SREBF2 (sterol regulatory element binding transcription factor 2)
- CRTAP (cartilage associated protein)
- GNPDA1 (glucosamine-6-phosphate deaminase 1)
- CCR4 (C-C motif chemokine receptor 4)
- IGFBP4 (insulin like growth factor binding protein 4)
- JUND (JunD proto-oncogene, AP-1 transcription factor subunit)
- ID3 (inhibitor of DNA binding 3)
- HSD17B12 (hydroxysteroid 17-beta dehydrogenase 12)
- MOGS (mannosyl-oligosaccharide glucosidase)
- FDFT1 (farnesyl-diphosphate farnesyltransferase 1)
- GPR83 (G protein-coupled receptor 83)
- ALCAM (activated leukocyte cell adhesion molecule)
- HMGCS1 (3-hydroxy-3-methylglutaryl-CoA synthase 1)
- ITGB3 (integrin subunit beta 3)
- DDX19A (DEAD-box helicase 19A)
- SIDT1 (SID1 transmembrane family member 1)
- MARVELD2 (MARVEL domain containing 2)
- CCDC124 (coiled-coil domain containing 124)
- MALT1 (MALT1 paracaspase)
- DDX43 (DEAD-box helicase 43)
- TBX22 (T-box transcription factor 22)
- IFFO2 (intermediate filament family orphan 2)
- FDPS (farnesyl diphosphate synthase)
- MFSD6 (major facilitator superfamily domain containing 6)
- NMNAT2 (nicotinamide nucleotide adenylyltransferase 2)
- RNF220 (ring finger protein 220)
- INSIG1 (insulin induced gene 1)
- YRDC (yrdC N6-threonylcarbamoyltransferase domain containing)
- MAGI3 (membrane associated guanylate kinase, WW and PDZ domain containing 3)
- ATXN1 (ataxin 1)
- SNX9 (sorting nexin 9)
- TRIP13 (thyroid hormone receptor interactor 13)
- EDARADD (EDAR associated via death domain)
- RAB33A (RAB33A, member RAS oncogene family)
- TSEN54 (tRNA splicing endonuclease subunit 54)
- CD99 (CD99 molecule (Xg blood group))
- FOXP4 (forkhead box P4)
- GXYLT2 (glucoside xylosyltransferase 2)
- STARD4 (StAR related lipid transfer domain containing 4)
- HMGCR (3-hydroxy-3-methylglutaryl-CoA reductase)
- TROAP (trophinin associated protein)
- MIR192 (microRNA 192)
- PITPNC1 (phosphatidylinositol transfer protein cytoplasmic 1)
- EXOC6 (exocyst complex component 6)
- TXLNB (taxilin beta)
- MMP14 (matrix metallopeptidase 14)
- RAPH1 (Ras association (RalGDS/AF-6) and pleckstrin homology domains 1)
- ACSL3 (acyl-CoA synthetase long chain family member 3)
- DHCR24 (24-dehydrocholesterol reductase)
- CDH24 (cadherin 24)
- DNLZ (DNL-type zinc finger)
- PCYT2 (phosphate cytidylyltransferase 2, ethanolamine)
- DIO3OS (DIO3 opposite strand upstream RNA)
- TMEM97 (transmembrane protein 97)
- GCSAM (germinal center associated signaling and motility)
- HSPA1B (heat shock protein family A (Hsp70) member 1B)
- YBX3 (Y-box binding protein 3)
- HAUS2 (HAUS augmin like complex subunit 2)
- SC5D (sterol-C5-desaturase)
- NXPE3 (neurexophilin and PC-esterase domain family member 3)
- MYH14 (myosin heavy chain 14)
- DKC1 (dyskerin pseudouridine synthase 1)
- CHAF1B (chromatin assembly factor 1 subunit B)
- IRF8 (interferon regulatory factor 8)
- MSMO1 (methylsterol monooxygenase 1)
- PHKG1 (phosphorylase kinase catalytic subunit gamma 1)
- NTRK1 (neurotrophic receptor tyrosine kinase 1)
- LDLR (low density lipoprotein receptor)
- HSPA1A (heat shock protein family A (Hsp70) member 1A)
- MYO10 (myosin X)
- KDM7A (lysine demethylase 7A)
- NEUROG2 (neurogenin 2)
- SPIN4 (spindlin family member 4)
- ANKRD46 (ankyrin repeat domain 46)
- PIEZO1 (piezo type mechanosensitive ion channel component 1 (Er blood group))
- GSK3A (glycogen synthase kinase 3 alpha)
- CRTAM (cytotoxic and regulatory T cell molecule)
- GAS5 (growth arrest specific 5)
- HSD17B7 (hydroxysteroid 17-beta dehydrogenase 7)
- KCNK12 (potassium two pore domain channel subfamily K member 12)
- TRIM28 (tripartite motif containing 28)
- SNN (stannin)
- CBY3 (chibby family member 3)
- SHF (Src homology 2 domain containing F)
- IL4 (interleukin 4)
- FITM2 (fat storage inducing transmembrane protein 2)
- SQLE (squalene epoxidase)

Gene set: Differentially regulated genes in TRIM28 KO CD4 T cells, downregulated in KO over WT 4 hrs after aCD3, aCD28 stimulation
